hsa-miR-4532
Homo sapiens, Harmonizome dataset TargetScan Predicted Conserved microRNA Targets

Link: http://www.targetscan.org/cgi-bin/targetscan/vert_70/targetscan.cgi?mirg=hsa-miR-4532
Set type: microRNA
Association: target gene-microRNA associations predicted using conserved miRNA seed sequences
Measurement: association by computational motif search

Genes (27):
HSPB6, POU3F1, HIC1, CDK5R2, NPAS4, ACAN, LRCH4, SCRT2, MAFG, ELAVL3, NEUROD2, SELENOM, SHMT2, TMEM63B, PPFIA3, FRMD4A, KLC2, PRKACA, TLX3, CACNG7, MAP4, SEMA6C, LRATD1, CLYBL, ZBTB7B,
SCRT1, KMT2D
